# cellular bud tip

Organism: Aspergillus nidulans FGSC A4
Source: Gene Ontology annotations
Aspect: cellular component
Evidence codes: IEA electronic annotation

The end of a cellular bud distal to the site of attachment to the mother cell.

Genes annotated directly: located in, IEA (9):
- ANIA_01545 (protein phosphatase 2A regulatory subunit CDC55)
- ANIA_05011 (putative integral plasma membrane protein)
- sepA
- pbsA
- ANIA_00163 (rho GDP-dissociation inhibitor)
- ANIA_04085 (protein phosphatase 2A structural subunit TPD3)
- dbp5 (ATP-dependent RNA helicase DBP5)
- ANIA_05529 (serine/threonine protein kinase CBK1)
- hulA

Identifier: GO:0005934
Parent terms: is a site of polarized growth; part of cellular bud
